Relations of Homo sapiens TMEM62 in curated interaction databases, through Pathway Commons

TMEM62 interacts with APEH (IntAct/HPRD) [PMID 16169070]; C1orf54 (BioGRID) [PMID 33961781]; CD3D (BioGRID) [PMID 33961781]; CDSN (BioGRID) [PMID 33961781]; CHRNA4 (BioGRID) [PMID 33961781]; CLEC12B (BioGRID) [PMID 33961781]; CLRN2 (BioGRID) [PMID 33961781]; CSE1L (IntAct/BioGRID/HPRD) [PMID 16169070]; F2RL1 (IntAct/BioGRID) [PMID 28298427]; HERC3 (BioGRID) [PMID 26186194]; HSPA5 (IntAct/HPRD) [PMID 16169070]; KLRC2 (BioGRID) [PMID 33961781]; KLRC3 (BioGRID) [PMID 33961781]; KLRC4 (BioGRID) [PMID 33961781]; LTA4H (IntAct/BioGRID/HPRD) [PMID 16169070]; NPLOC4 (BioGRID) [PMID 26186194, 33961781]; ONECUT1 (BIND) [PMID 14988562]; PTPN6 (IntAct/HPRD) [PMID 16169070]; SCN4A (BioGRID) [PMID 33961781]; SLC25A6 (IntAct) [PMID 16169070]; SLC27A6 (HPRD) [PMID 16169070]; TTYH1 (BioGRID) [PMID 33961781]; UFD1 (BioGRID) [PMID 26186194]; UPK1A (IntAct/BioGRID) [PMID 28514442]; ZNF287 (IntAct/HPRD) [PMID 16169070].